Phenotype: Increased erythrocyte protoporphyrin concentration
Species: Homo sapiens
Database: Human Phenotype Ontology gene annotations
Description: Concentration of protoporphyrins in erythrocytes above the upper limit of normal.
Identifier: HP:0012187
Parent terms: is a Elevated circulating porphyrin concentration

Genes with this phenotype in their diseases (7):
- ABCB7 (ATP binding cassette subfamily B member 7): X-linked sideroblastic anemia with ataxia (OMIM:301310, 8/8); X-linked sideroblastic anemia and spinocerebellar ataxia (ORPHA:2802, very frequent)
- ALAD (aminolevulinate dehydratase): Porphyria due to ALA dehydratase deficiency (ORPHA:100924, frequent)
- ALAS2 (5'-aminolevulinate synthase 2): X-linked erythropoietic protoporphyria (OMIM:300752)
- CLPX (caseinolytic mitochondrial matrix peptidase chaperone subunit X): protoporphyria, erythropoietic, 2 (OMIM:618015, 3/3)
- GATA1 (GATA binding protein 1): Congenital erythropoietic porphyria (ORPHA:79277, very frequent)
- PPOX (protoporphyrinogen oxidase): variegate porphyria, childhood-onset (OMIM:620483, 1/1)
- UROS (uroporphyrinogen III synthase): Congenital erythropoietic porphyria (ORPHA:79277, very frequent)
